mmu-miR-1191b-5p
Mus musculus, DIANA-TarBase v9

Targets supported by HITS-CLIP (62):
Adam9 Adipor2 Akap6 Ap3d1 Arhgdia Asxl3 Atp5po Atxn2 Auts2 Bahd1 Capza2 Ccnd2 Cdh13 Cdk16 Clasp1 Coa5 Cpt1a Cstf2t Dennd5b Dgkz Dhx15 Dst Dync1h1 Ecpas Eng
Fam234a Flnc Fsd1l Hectd4 Hsdl2 Insr Lamb2 Mmadhc Mrps18c Myh7 Myo18b Npr2 Pak2 Pcgf3 Pkn2 Pnpla8 Pon2 Ppp1r12a Ppp1r3a Prkag1 Ralgapa2 Rock1 Rpp25l Ryr2 Slc44a1
Stard7 Susd6 Svil Tln1 Tmx1 Tns1 Ttn Usp4 Vps18 Wac Washc5 Xdh
